Organism: Homo sapiens
Source: DisGeNET, all sources
Class: Sign or Symptom

Score 0.1 to 0.3 (2):
PTGER4, VIP

Score below 0.1, mostly text-mined (23):
SIGMAR1 ADRA1A ADRA2B ATP2B2 ATP2B3 BRS3 COMT EDNRA GPR35 GPR42 OPRM1 P2RX7 PENK SLC1A2 SSTR4 TNF TRPV1 TRPA1 LPAR2 PRDX6 VTI1B CXCR6 ACKR3

Disease: Nociceptive Pain
UMLS: C3178766
